# ZNF354C (zinc finger protein 354C)

Organism: Homo sapiens
Source: ChEA3 tissue library, innate immunity
Content: genes co-expressed with the factor in samples of this tissue

Co-expressed genes (300):
MYEF2, PPP1R9A, QKI, KIF1B, MAP2, ERBB4, FNBP1L, MAP1B, ANKRD50, CASD1, LRRC4C, PNMA2, AFDN, ABI2, RUFY3, SCAMP1, TRIM2, MPDZ, FZD3, AKT3, MYH10, SCN3A, CSRNP3, ANK2, TMEFF1,
TTC3, NBEA, GSK3B, ASXL3, TMEM178B, RFX3, ADGRL2, CLCN3, KIF5C, TENM3, DACH1, MAGI3, RP3-403A15.5, MAGI1, SOX9, NOS1AP, DCX, FAT3, SCRN1, STOX2, PEG3, KIAA1549L, EGLN1, MBOAT2, PFN2,
SOX11, GRIA3, ADGRB3, CLVS2, MAP6, ZIC3, POU3F4, CCDC102B, GAB1, KIF3A, CXADR, DCLK1, ROBO1, SPTBN1, TMEM47, THSD7A, CHL1, FBXO11, DCC, SEMA6A, POU3F2, WNK3, PCDHB10, FIGN, DHX40,
ADGRL3, MMP16, ZNF608, CACNA2D1, ARHGAP21, CTNND2, LRP2, APP, DZIP1, CASK, RUNX1T1, VGLL3, GPM6B, ENAH, ZFHX4, ROBO2, ZIC1, PGAP1, MSL1, TJP1, RBFOX2, KIAA1549, ADCY1, CBX1, CDH2,
GPR161, MAPK10, PARD3B, RAB3C, LIFR, COL4A5, SLC35F1, DYNC1LI2, PAK3, USP22, TCAF1, PTPN11, KIF5A, PDE3A, DDAH1, GRIA4, PAX3, NTRK2, WASF3, MN1, SGCB, UNC5D, MID1, ELAVL2, NFIA,
KIF21A, FLRT3, PTPRD, WNT3, VANGL2, ZNF711, PTPN21, CNTN1, CNTN4, NMNAT2, ARL10, NUDT3, PCDHB2, PPFIA2, TENM1, RCN1, SYT11, SDK1, LRATD1, DCLK2, MEGF10, DYNC1H1, ST8SIA1, PTPRZ1, SERTAD4,
NEO1, EFNB2, PCDHA6, GPRASP1, YES1, GRIA1, PCDH7, CDC42BPA, PCDHGB7, NRCAM, GOLGA2P10, SMARCA1, DPP10, PPP1R3C, SOX1, NDFIP1, CPLX2, B3GALNT1, ZIC4, TMEM65, TMEFF2, EPB41L4B, SYT1, ZIC5, KIAA0408,
AKAP6, ZNF532, LRCH2, AP2B1, NINL, TOX3, RELN, ZNF536, LRP6, NOL4, PIP4K2B, MCC, NOVA2, EBF2, PREX2, RP11-382A20.3, MTX3, EML5, PBX1, DENND2A, IGFBPL1, KRAS, PLXNA2, PABPC5, GRID2,
ST8SIA2, DLG2, ARK2C, SEPTIN11, CADPS, RCN2, PYGO1, CNTN2, PGAP4, DLG5, ADCYAP1R1, GLI3, PCYT1B, TMEM200C, PTPRG, TNIK, FHOD3, NSD3, NCKAP1, MTURN, PAFAH1B1, BICD1, PCDH10, IL17RD, NOVA1,
DAB1, KLF7, FIBIN, COL11A1, ZEB1, CAMK4, HTATSF1, WWTR1, FAM171B, WNT7A, ABAT, C14orf132, SPAST, GRIN2B, PCDHB5, NLGN4X, SORBS1, TRPC1, RFX4, MAP9, CRB2, FAM171A1, NAP1L3, CACHD1, CFDP1,
MATR3, PCLO, NR3C2, PRICKLE2, CEP290, ZFYVE9, YAP1, PAM, DPYSL3, KCTD3, POU3F3, LRRTM2, PLCH1, CNN3, CXXC4, MYT1L, AGAP1, KALRN, PDE1C, PEG10, JAM2, HMGN1, MORN4, NRG3, SLC8A3,
PDZRN3, CASTOR3P, SMARCC2, CNTNAP2, SEPTIN7, GRIA2, FSTL5, TUBB2B, ARHGAP35, ZMYND11, ID4, TMEM132C, ENOX1, EDNRB, NPAS3, TENM2, PCDHGB6, GOLGA6L9, NCBP2, NAP1L2, TRIM9, NAP1L1, SCN2A, TFAP2B, ARFGEF3
